# lipopolysaccharide binding

Organism: Xenopus tropicalis
Source: Gene Ontology annotations
Aspect: molecular function
Evidence codes: IBA biological aspect of ancestor; IEA electronic annotation

Binding to a lipopolysaccharide.

Genes annotated directly (2):
- LOC116409470: enables, IBA
- zranb2 (zinc finger RANBP2-type containing 2): enables, IEA; IBA

Identifier: GO:0001530
Synonyms: LPS binding
Parent terms: is a lipid binding; is a carbohydrate derivative binding
